Disease: disease of mental health
Species: Xenopus tropicalis
Database: Alliance of Genome Resources disease annotations
Description: A disease that involves a psychological or behavioral pattern generally associated with subjective distress or disability that occurs in an individual, and which are not a part of normal development or culture.
Identifier: DOID:150
Synonyms: behavior disorders; Mental Disorder; mental disorders; Psychiatric Diagnosis; severe mental disorder; severe mental disorders
Parent terms: is a brain disease
Child terms with annotated genes: developmental disorder of mental health (1243); sexual health disorder (2); impulse control disorder (14); personality disorder (5); cognitive disorder (996); substance-related disorder (721); somatoform disorder (6); sleep disorder (144); eating disorder (13); Schizophrenia Spectrum and Other Psychotic Disorders (272); Neurodevelopmental Disorders (1241); Trauma and Stressor Related Disorders (23); Motor Disorders (1)
Further genes annotated only to more specific terms: 2378
Evidence codes: IEA electronic annotation

Associated genes (103):
- wdr83os (WD repeat domain 83 opposite strand): implicated via orthology, IEA based on WDR83OS (Hsa)
- tcf20 (transcription factor 20 (AR1)): implicated via orthology, IEA based on TCF20 (Hsa)
- ankrd17 (ankyrin repeat domain 17): implicated via orthology, IEA based on ANKRD17 (Hsa)
- prps1 (phosphoribosyl pyrophosphate synthetase 1): implicated via orthology, IEA based on PRPS1 (Hsa)
- ttc5 (tetratricopeptide repeat domain 5): implicated via orthology, IEA based on TTC5 (Hsa)
- src (SRC proto-oncogene, non-receptor tyrosine kinase): marker via orthology, IEA based on Src (Rno)
- tnf (tumor necrosis factor): marker via orthology, IEA based on Tnf (Rno)
- usp7 (ubiquitin specific peptidase 7 (herpes virus-associated)): implicated via orthology, IEA based on USP7 (Hsa)
- ap1g1 (adaptor related protein complex 1 subunit gamma 1): implicated via orthology, IEA based on AP1G1 (Hsa)
- nfkbia (NFKB inhibitor alpha): marker via orthology, IEA based on Nfkbia (Rno)
- nono (non-POU domain containing, octamer binding): implicated via orthology, IEA based on NONO (Hsa)
- tmem222 (transmembrane protein 222): implicated via orthology, IEA based on TMEM222 (Hsa)
- mycbp2 (MYC binding protein 2, E3 ubiquitin protein ligase): implicated via orthology, IEA based on MYCBP2 (Hsa)
- plxna1 (plexin A1): implicated via orthology, IEA based on PLXNA1 (Hsa)
- pomc (proopiomelanocortin): implicated via orthology, IEA based on POMC (Hsa) | marker via orthology, IEA based on Pomc (Rno)
- ccdc39 (coiled-coil domain 39 molecular ruler complex subunit): implicated via orthology, IEA based on Ccdc39 (Rno)
- oprk1 (opioid receptor kappa 1): marker via orthology, IEA based on Oprk1 (Rno)
- spop (speckle type POZ protein): implicated via orthology, IEA based on SPOP (Hsa)
- crhr1.2 (corticotropin releasing hormone receptor 1, gene 2): marker via orthology, IEA based on Crhr1 (Rno)
- kcnma1 (potassium calcium-activated channel subfamily M alpha 1): implicated via orthology, IEA based on KCNMA1 (Hsa)
- yif1b (Yip1 interacting factor homolog B, membrane trafficking protein): implicated via orthology, IEA based on YIF1B (Hsa)
- ncapg2 (non-SMC condensin II complex subunit G2): implicated via orthology, IEA based on NCAPG2 (Hsa)
- tyk2 (tyrosine kinase 2): implicated via orthology, IEA based on TYK2 (Hsa)
- dhx37 (DEAH-box helicase 37): implicated via orthology, IEA based on DHX37 (Hsa)
- gria2 (glutamate receptor, ionotropic, AMPA 2): marker via orthology, IEA based on Gria2 (Rno)
- rap1gds1 (RAP1, GTP-GDP dissociation stimulator 1): implicated via orthology, IEA based on RAP1GDS1 (Hsa)
- kdm5a (lysine demethylase 5A): implicated via orthology, IEA based on KDM5A (Hsa)
- cic (capicua transcriptional repressor): implicated via orthology, IEA based on Cic (Mmu)
- il6 (interleukin 6): marker via orthology, IEA based on Il6 (Rno)
- cnr1 (cannabinoid receptor 1 (brain)): marker via orthology, IEA based on Cnr1 (Rno)
- smg8 (SMG8 nonsense mediated mRNA decay factor): implicated via orthology, IEA based on SMG8 (Hsa)
- prnp (prion protein): implicated via orthology, IEA based on PRNP (Hsa)
- slc12a2 (solute carrier family 12 member 2): implicated via orthology, IEA based on SLC12A2 (Hsa)
- drd2 (dopamine receptor D2): marker via orthology, IEA based on Drd2 (Rno)
- faah.2 (fatty acid amide hydrolase, gene 2): implicated via orthology, IEA based on Faah (Rno)
- adora1 (adenosine A1 receptor): implicated via orthology, IEA based on Adora1 (Rno)
- oprm1 (opioid receptor, mu 1): marker via orthology, IEA based on Oprm1 (Rno)
- cntnap2 (contactin associated protein 2): implicated via orthology, IEA based on CNTNAP2 (Hsa)
- trappc10 (trafficking protein particle complex subunit 10): implicated via orthology, IEA based on TRAPPC10 (Hsa)
- oprl1 (opiate receptor-like 1): implicated via orthology, IEA based on Oprl1 (Rno)
- pak1 (p21 protein (Cdc42/Rac)-activated kinase 1): marker via orthology, IEA based on Pak1 (Rno)
- erbb2 (erb-b2 receptor tyrosine kinase 2): marker via orthology, IEA based on Erbb2 (Rno)
- drg1 (developmentally regulated GTP binding protein 1): implicated via orthology, IEA based on DRG1 (Hsa)
- gtpbp2 (GTP binding protein 2): implicated via orthology, IEA based on GTPBP2 (Hsa)
- lmbrd2 (LMBR1 domain containing 2): implicated via orthology, IEA based on LMBRD2 (Hsa)
- hdac4 (histone deacetylase 4): implicated via orthology, IEA based on HDAC4 (Hsa)
- ngf (nerve growth factor): marker via orthology, IEA based on Ngf (Rno)
- nrg1 (neuregulin 1): implicated via orthology, IEA based on Nrg1 (Rno)
- hace1 (HECT domain and ankyrin repeat containing E3 ubiquitin protein ligase 1): implicated via orthology, IEA based on HACE1 (Hsa)
- erbb4 (erb-b2 receptor tyrosine kinase 4): marker via orthology, IEA based on Erbb4 (Rno)
- adcy5 (adenylate cyclase 5): implicated via orthology, IEA based on ADCY5 (Hsa)
- wdr26 (WD repeat domain 26): implicated via orthology, IEA based on WDR26 (Hsa)
- nr3c1 (nuclear receptor subfamily 3 group C member 1): implicated via orthology, IEA based on Nr3c1 (Rno) | marker via orthology, IEA based on Nr3c1 (Rno)
- esam (endothelial cell adhesion molecule): implicated via orthology, IEA based on ESAM (Hsa)
- gria4 (glutamate receptor, ionotropic, AMPA 4): implicated via orthology, IEA based on GRIA4 (Hsa)
- msl2 (MSL complex subunit 2): implicated via orthology, IEA based on MSL2 (Hsa)
- zswim6 (zinc finger SWIM-type containing 6): implicated via orthology, IEA based on ZSWIM6 (Hsa)
- kmt2e (lysine (K)-specific methyltransferase 2E): implicated via orthology, IEA based on KMT2E (Hsa)
- kcnn2 (potassium channel, calcium activated intermediate/small conductance subfamily N alpha, member 2): implicated via orthology, IEA based on KCNN2 (Hsa)
- prkar1b (protein kinase, cAMP-dependent, regulatory subunit type I beta): implicated via orthology, IEA based on PRKAR1B (Hsa)
- cdc42bpb (CDC42 binding protein kinase beta): implicated via orthology, IEA based on CDC42BPB (Hsa)
- manea (mannosidase, endo-alpha): implicated via orthology, IEA based on MANEA (Hsa)
- chd5 (chromodomain helicase DNA binding protein 5): implicated via orthology, IEA based on CHD5 (Hsa)
- tph1 (tryptophan hydroxylase 1): marker via orthology, IEA based on Tph1 (Rno)
- oprd1 (opioid receptor delta 1): marker via orthology, IEA based on Oprd1 (Rno) | implicated via orthology, IEA based on OPRD1 (Hsa)
- stx1a (syntaxin 1A): implicated via orthology, IEA based on Stx1a (Mmu)
- drd1 (dopamine receptor D1): marker via orthology, IEA based on Drd1 (Rno)
- capn15 (calpain 15): implicated via orthology, IEA based on CAPN15 (Hsa)
- otud5 (OTU deubiquitinase 5): implicated via orthology, IEA based on OTUD5 (Hsa)
- drd4 (dopamine receptor D4): implicated via orthology, IEA based on DRD4 (Hsa)
- ice2 (interactor of little elongation complex ELL subunit 2): implicated via orthology, IEA based on ICE2 (Hsa)
- fra10ac1 (fragile site, folic acid type, rare, fra(10)(q23.3) or fra(10)(q24.2) candidate 1): implicated via orthology, IEA based on FRA10AC1 (Hsa)
- comt.2 (catechol-O-methyltransferase gene 2): implicated via orthology, IEA based on COMT (Hsa)
- creld1 (cysteine rich with EGF-like domains 1): implicated via orthology, IEA based on CRELD1 (Hsa)
- snrnp70 (small nuclear ribonucleoprotein, U1 70kDa subunit): implicated via orthology, IEA based on SNRNP70 (Hsa)
- syt1 (synaptotagmin 1): implicated via orthology, IEA based on SYT1 (Hsa)
- htt (huntingtin): implicated via orthology, IEA based on HTT (Hsa)
- pnoc (prepronociceptin): marker via orthology, IEA based on Pnoc (Rno)
- LOC100494829 (dihydroxyacetone phosphate acyltransferase): implicated via orthology, IEA based on Gnpat (Mmu)
- htr2a (5-hydroxytryptamine (serotonin) receptor 2A, G protein-coupled): marker via orthology, IEA based on Htr2a (Rno)
- comt (catechol-O-methyltransferase): implicated via orthology, IEA based on COMT (Hsa)
- cntf (ciliary neurotrophic factor): implicated via orthology, IEA based on CNTF (Hsa)
- tph2 (tryptophan hydroxylase 2): marker via orthology, IEA based on Tph2 (Rno)
- acbd6 (acyl-CoA binding domain containing 6): implicated via orthology, IEA based on ACBD6 (Hsa)
- mn1 (meningioma (disrupted in balanced translocation) 1): implicated via orthology, IEA based on MN1 (Hsa)
- nos3 (nitric oxide synthase 3): implicated via orthology, IEA based on NOS3 (Hsa)
- LOC100135405 (uncharacterized LOC100135405): implicated via orthology, IEA based on COMT (Hsa)
- psmd12 (proteasome 26S subunit, non-ATPase 12): implicated via orthology, IEA based on PSMD12 (Hsa)
- syp (synaptophysin): marker via orthology, IEA based on Syp (Rno)
- znf526 (zinc finger protein 526): implicated via orthology, IEA based on ZNF526 (Hsa)
- ubap2l (ubiquitin associated protein 2 like): implicated via orthology, IEA based on UBAP2L (Hsa)
- ago2 (argonaute 2, RISC catalytic component): implicated via orthology, IEA based on AGO2 (Hsa)
- znf668 (zinc finger protein 668): implicated via orthology, IEA based on ZNF668 (Hsa)
- rac3 (Rac family small GTPase 3): implicated via orthology, IEA based on RAC3 (Hsa)
- gnpat (glyceronephosphate O-acyltransferase): implicated via orthology, IEA based on Gnpat (Mmu)
- nr3c2 (nuclear receptor subfamily 3 group C member 2): marker via orthology, IEA based on Nr3c2 (Rno)
- adgrl1 (adhesion G protein-coupled receptor L1): implicated via orthology, IEA based on ADGRL1 (Hsa)
- mapk8ip3 (mitogen-activated protein kinase 8 interacting protein 3): implicated via orthology, IEA based on MAPK8IP3 (Hsa)
- mbd5 (methyl-CpG binding domain protein 5): implicated via orthology, IEA based on MBD5 (Hsa)
- ddb1 (damage-specific DNA binding protein 1): implicated via orthology, IEA based on DDB1 (Hsa)
- ncam1 (neural cell adhesion molecule 1): marker via orthology, IEA based on Ncam1 (Rno)
- dlg4 (discs, large homolog 4): marker via orthology, IEA based on Dlg4 (Rno)
- en1 (engrailed homeobox 1): implicated via orthology, IEA based on EN1 (Hsa)
